# protein complex subunit organization (GO:0071822)

Organism: Caenorhabditis elegans
Source: WormEnrichr library GO Biological Process AutoRIF
Set type: genes linked to the term through PubMed papers that mention both

Genes (41):
- air-2 (Aurora/IPL1-related protein kinase 2)
- cav-1 (Caveolin;Caveolin-1)
- cdk-8 (Cyclin-dependent kinase 8)
- cic-1 (Cyclin-C)
- csn-5 (COP9 signalosome complex subunit 5)
- dnc-2 (putative dynactin subunit 2)
- dpy-22 (Mediator of RNA polymerase II transcription subunit 12)
- egl-27 (Egg-laying defective protein 27;GATA-type domain-containing protein)
- F46C5.9 (WD_REPEATS_REGION domain-containing protein)
- glh-1 (ATP-dependent RNA helicase glh-1)
- glh-4 (ATP-dependent RNA helicase glh-4)
- gpr-1 (G-protein regulator 1)
- K07C5.2 (NADP-dependent oxidoreductase domain-containing protein)
- kgb-1 (GLH-binding kinase 1)
- let-19 (Mediator of RNA polymerase II transcription subunit 13)
- let-526 (ARID domain-containing protein)
- lig-4 (DNA ligase IV)
- lin-1 (ETS domain-containing protein)
- lin-40 (DIOX_N domain-containing protein;ELM2 domain-containing protein)
- lin-5 (Spindle apparatus protein lin-5)
- mec-4 (Degenerin mec-4)
- mei-2 (Meiotic spindle formation protein 2)
- mix-1 (Mitotic chromosome and X-chromosome-associated protein mix-1)
- mpk-1 (Mitogen-activated protein kinase mpk-1)
- nmy-2 (Myosin-11)
- osm-3 (Osmotic avoidance abnormal protein 3)
- pph-6 (Serine/threonine-protein phosphatase 6 catalytic subunit)
- prde-1 (piRNA biogenesis factor prde-1)
- rba-1 (putative histone-binding protein rba-1)
- saps-1 (Serine/threonine-protein phosphatase 6 regulatory subunit)
- sas-5 (Spindle assembly abnormal protein 5)
- set-16 (PHD-type domain-containing protein)
- smc-4 (Structural maintenance of chromosomes protein 4)
- snpc-4 (snRNA-activating protein complex subunit 4 homolog)
- spd-5 (Spindle-defective protein 5)
- spt-16 (FACT complex subunit spt-16)
- sql-1 (GRIP domain-containing protein)
- sur-2 (Mediator of RNA polymerase II transcription subunit 23)
- swsn-7 (ARID domain-containing protein;SWI/SNF chromatin remodeling complex subunit swsn-7)
- unc-8 (Degenerin unc-8)
- zyg-1 (putative serine/threonine-protein kinase zyg-1)
